Organism: Rattus norvegicus
Source: Gene Ontology annotations
Aspect: biological process
Evidence codes: IBA biological aspect of ancestor; IEA electronic annotation; ISO sequence orthology; ISS sequence or structural similarity

Genes annotated directly (12):
- Aurka (aurora kinase A): acts upstream of or within, ISO | involved in, IBA
- Cdkl5 (cyclin-dependent kinase-like 5): involved in, ISS
- Dctn2 (dynactin subunit 2): involved in, IBA; ISO
- Nudc (nuclear distribution C, dynein complex regulator): involved in, ISS; IEA; ISO
- Pcnt (pericentrin): acts upstream of or within, ISO | involved in, ISO
- Plk2 (polo-like kinase 2): involved in, ISS; IBA; ISO
- Spc25 (SPC25 component of NDC80 kinetochore complex): involved in, ISS; IEA; ISO
- Stil (STIL, centriolar assembly protein): acts upstream of or within, ISO | involved in, IBA
- Tacc1 (transforming, acidic coiled-coil containing protein 1): involved in, IEA
- Tacc2 (transforming, acidic coiled-coil containing protein 2): involved in, IEA
- Tacc3 (transforming, acidic coiled-coil containing protein 3): involved in, IEA
- Wdr62 (WD repeat domain 62): acts upstream of or within, ISO | involved in, IBA

Genes annotated directly: involved in, ISS; ISO (5):
- Ilk (integrin-linked kinase)
- Eml1 (EMAP like 1)
- Clasp2 (cytoplasmic linker associated protein 2)
- Kif2a (kinesin family member 2A)
- Tbce (tubulin folding cofactor E)

Genes annotated directly: involved in, IEA; ISO (8):
- Cep126 (centrosomal protein 126)
- Sbds (Sbds, ribosome maturation factor)
- Ccnb1 (cyclin B1)
- Ndc80 (NDC80 kinetochore complex component)
- Cenpe (centromere protein E)
- Rcc1 (regulator of chromosome condensation 1)
- Bccip (BRCA2 and CDKN1A interacting protein)
- Cfap100 (cilia and flagella associated protein 100)

Genes annotated directly: acts upstream of or within, ISO (6):
Dctn6, Ints13, Map4, Nin, Poc1a, Stmn1

Genes annotated directly: involved in, IBA (14):
- Tubg1 (tubulin, gamma 1)
- Plk1 (polo-like kinase 1)
- Nuf2 (NUF2 component of NDC80 kinetochore complex)
- Plk3 (polo-like kinase 3)
- Aurkc (aurora kinase C)
- Aurkb (aurora kinase B)
- Cep57l1 (centrosomal protein 57-like 1)
- Cep57 (centrosomal protein 57)
- Birc5 (baculoviral IAP repeat-containing 5)
- Ckap5 (cytoskeleton associated protein 5)
- Dync1h1 (dynein cytoplasmic 1 heavy chain 1)
- Cenph (centromere protein H)
- Tubg2 (tubulin, gamma 2)
- Kif4a (kinesin family member 4A)

Genes annotated directly: involved in, ISO (6):
- Ccdc66 (coiled-coil domain containing 66)
- Clasp1 (cytoplasmic linker associated protein 1)
- Efhc1 (EF-hand domain containing 1)
- Fam110a (family with sequence similarity 110, member A)
- Gpsm2 (G-protein signaling modulator 2)
- Map1s (microtubule-associated protein 1S)

Further genes annotated to more specific terms (48):
Aaas, Abraxas1, Abraxas2, Afg2b, Arhgef10, Ccdc61, Cdc20, Cep192, Chek2, Ckap2l, Cltc, Flna, Golga2, Kansl1, Kansl3, Khdc3, Kif11, Kif15, Kif23, Kif3b, Kifc1, Kpnb1, Lsm14a, Map10, Map9,
Misp, Mybl2, Mzt1, Nek2, Pibf1, Poldip2, Prc1, Prickle1, Rab11a, Racgap1, Rangrf, Rhoa, Smc1a, Smc3, Spast, Spice1, Stag1, Stag2, Tpx2, Uhrf1, Vcp, Wrap73, Zfp207

GO term: mitotic spindle organization
A process that is carried out at the cellular level which results in the assembly, arrangement of constituent parts, or disassembly of the microtubule spindle during a mitotic cell cycle.
Identifier: GO:0007052
Synonyms: mitotic spindle organisation; spindle organization and biogenesis during mitosis
Parent terms: is a spindle organization; is a microtubule cytoskeleton organization involved in mitosis
Child terms with annotated genes: mitotic spindle elongation (6); mitotic spindle disassembly (3); mitotic spindle assembly (51)
